Organism: Homo sapiens
Source: Alliance of Genome Resources disease annotations
Evidence codes: IAGP association of genotype and phenotype

Associated genes (1):
- NOD2 (nucleotide binding oligomerization domain containing 2): implicated, IAGP; IAGP PMID:19479837; IAGP PMID:15812565; 2 more

Disease: Blau syndrome
A syndrome characterized by familial granulomatous arthritis, uveitis and skin granulomas. It has material basis in heterozygous mutations in the NOD2 gene.
Identifier: DOID:0050678
Synonyms: ACUG; arthrocutaneouveal granulomatosis; BLAUS; familial granulomatosis, Blau type; Familial Juvenile Systemic Granulomatosis; Granulomatous inflammatory arthritis, dermatitis, and uveitis, familial
Parent terms: is a autosomal dominant disease; is a uveitis; is a synovitis; is a arthritis; is a Early-Onset Sarcoidosis
